Organism: Homo sapiens
Source: ChEA3 tissue library, lymphatic
Content: genes co-expressed with the factor in samples of this tissue

Co-expressed genes (300):
RP11-154D6.2 WIPF3 SLC25A48 MIXL1 HMGN1P14 TNFSF13B NEK8 RP11-24B13.2 ZNG1E HIF3A GTF2IP13 GTF2H5 SPATA4 AC006509.7 RPS6KA6 RP11-694O4.1 KCNJ2 SLC60A2P1 APOBEC3D RGS16 SHOX LIPH SENP5 ZNF688 CCDC170
GBP1P1 PRRG3 FAM107A HS3ST1 KCNJ15 TRIM13 LCMT2 MAST4 MAFF MYOG LIN52 RHOXF2B NOG NCALD AMFR LYPD4 BTBD9 NEUROD2 USP8 ZNF302 MARCHF6 GREM1 MARVELD2 MLLT3 TTPAL
RP11-38O23.4 NTNG1 VLDLR VRK3 ST8SIA1 UBE2N CACNA1A MYADML AC000367.1 HSPA4 LRTM1 CFAP251 CD47 SINHCAFP3 BTBD7P1 YIPF4 AFMID KLLN RP11-113I24.1 CSTF1 BROX SENP7 LRRC4C PLEKHA3 CTD-2290C23.1
KCNJ3 FGF23 SHH PIGY ENPP1 RPL23AP46 PAN3 RPL7AP60 NABP1 AC005336.5 RP11-1109M24.13 HTATSF1P1 RP11-40H20.5 LEKR1 SCIN BTN3A2 TIMM50 RP5-1132H15.3 RP11-232D9.1 NR6A1 MTCYBP3 CARMIL1 AC107982.4 L34079.2 RP11-262M14.2
ARIH1 AC104978.1 RP13-228J13.5 SNRPGP2 RP11-15B24.5 OR7M1P GALNTL5 RPS3AP46 PPM1N NECAP1P2 AC010412.1 AC022405.1 RPL17P49 RP11-624D20.1 ZNF725P PIGUP1 PLEKHN1 RP5-1163L11.2 RP11-271K11.5 GAPDHP28 MTMR8 RP3-497J21.1 EEF1B2P5 CTC-512J14.5 PPIAP7
CTD-2275D10.2 CFL1P4 RP5-988G15.1 RPL37AP1 CRB1 AL513412.1 RP11-396M11.1 ELAPOR1 CTC-273B12.7 MTCO3P13 B3GNT7 USP41P ZBTB8OSP2 SLITRK2 RP11-156F23.2 TTLL10 RP11-90H3.1 RP11-790I12.6 SOCS5P2 OSTCP5 RP1-209B5.2 RP11-556O9.4 CH17-262O2.1 ECEL1P1 RP11-640B6.1
RP11-188I24.1 RASGEF1B RP11-972K6.1 AE000658.25 DLX6 TRBVB RP11-330L19.1 UBTFL11 HAUS6P1 STAC AXL TAF13P2 KRT8P50 MED15P6 LCE3D AC013262.1 NCAPGP2 NRBF2P1 OR7E125P NDUFAF4P4 PPIAP13 TMEM14DP ACTG1P16 AC073610.5 AL358852.1
RP11-274J2.1 RPS12P20 RP11-76H14.2 CTD-2528L19.3 MTND6P18 H1-8 RPL5P14 ZNF847P NDUFAF4P1 RNF19BPX AC009945.4 AC005758.1 NF1P5 FRG2GP RP5-1009N12.1 DUXB AC021016.7 COMMD4 RP11-569G9.7 MTCO2P31 UBQLN4P2 TPPP2 TRAPPC2P5 HNRNPH3P1 RP11-204E4.4
XXYAC-YM21GA2.1 RP3-499B10.3 CTD-2576D5.3 RPL21P71 RP1-309K20.6 NHERF1 BTF3L4P4 HEPACAM NRBF2P3 CSPG4P3Y CSPG4P4Y RPS27P14 TMOD4 RP11-277I20.2 TTC17 HSP90AB4P OVOL3 TEX55 RP11-217O12.1 ZNF209P RP11-51L5.3 RP11-305M3.2 ZC2HC1C RP4-612C19.1 RAB11FIP1
AC022153.1 HIGD1AP14 RP3-522J7.5 AC068657.2 AC068533.7 MTND5P13 AC073055.2 KRTAP4-8 CICP23 SPINK2 RP3-406A7.5 MTHFD1P1 HIGD1AP8 AC107983.4 RP11-547M24.1 RP3-522P13.1 RP13-347D8.7 KRTAP21-4P OR7E1P RP11-560G2.2 CSF2RBP1 ERHP1 RP11-108O10.8 LARP1BP2 COX5AP2
SLC61A1 RPL15P3 RPL36AP29 DUX4L18 RPL7P49 RPS15AP6 REXO1L8P TTC28 PDCL3P6 GALT DDX6P2 ELOCP2 QRSL1P2 KRT8P37 TACC1P1 RP11-195F19.29 RP11-333A23.2 UNC93B4 MTND2P8 RPL18AP8 OR8B3 SCYL3 PGGT1BP1 LPIN3 SACK1C
RP11-313M3.1 FNTAP2 RP11-307L3.2 CTC-260E6.12 RP11-336N8.3 GNGT1 DPY19L1P2 RP11-674I16.2 GMFB ANKDD1B RP11-720N19.1 RP11-208G20.3 RAB12 TUBA3GP TERF1P5 RP11-548K12.6 RP11-2H8.4 CD200R1 TRGV9 UBE2V2P3 MTND4P14 RP11-613C6.4 PPIAP24 PHB1P1 RP11-444J21.2

Transcription factor: HNF4A (hepatocyte nuclear factor 4 alpha)
